# NACC1

Organism: Homo sapiens
Source: Enrichr library Transcription Factor PPIs
Set type: proteins that physically interact with the named protein or belong to its complex

Genes (31):
POU5F1 PSMD7 KPNA3 UBC RIF1 ARID3B GATAD2B SUMO3 CUL4A FOXP3 ARID3A HDAC4 GSK3B ZFP42 SUMO2 SMARCC1 SALL1 ZBTB6 KLHL2 SALL4 CSNK1D KPNA4 SOX2 ENC1 HDAC3
TARDBP CUL3 NANOG WDR18 MYBBP1A NACC2
